# ztf-7 (Zinc finger protein ztf-7)

Organism: Caenorhabditis elegans
Source: ChIP-Atlas target genes
Method: ChIP-seq peaks within 1 kb of the transcription start site, averaged over public experiments; at most 1,000 genes are listed

Genes ranked by mean peak score (1000):
F44E7.5, lbp-3, phat-3, irg-2, R193.6, R193.2, C49G7.10, zip-2, frm-5.2, Y58A7A.3, mrp-5, F13A7.12, F13A7.11, C35A5.6, eef-1A.2, cox-5A, hrg-7, rpl-12, lin-54, ins-39, ins-13, rpl-3, tra-3, dld-1, nspg-9,
M02F4.2, cdc-48.1, ugt-13, rpl-18A, cyc-2.1, Y17G9B.5, T27A8.7, rpl-35, eif-3.C, eelo-2, ZK1248.17, H41C03.3, C26H9A.3, Y57G11C.22, F56D2.5, rpl-15, K11H12.8, K11H12.1, egg-5, F55H12.7, fbxb-58, ugt-50, cmtr-1, hrg-3, F58E6.8,
ska-3, rps-12, W09C5.12, cct-8, Y55F3AR.2, pie-1, C34C12.8, sec-15, C28G1.2, ttc-7, ddp-1, srw-7, R08F11.4, Y80D4G.2, trap-3, sec-61.B, rps-3A, puf-9, ifet-1, atat-2, pkhm-2, R11.4, lam-1, W03F8.4, Y105C5A.1272,
Y105C5A.1268, C55C3.8, T13C5.6, C14F11.7, serp-1.1, Y62E10A.3, F36A2.3, set-16, drr-2, plp-1, his-37, F45E4.6, C50F4.6, tim-1, lig-4, akap-17A, clk-2, Y75B8A.23, F17E5.2, C07H6.2, clec-9, C04C11.25, ndk-1, cert-1, iff-2,
F54C9.14, sec-61.G, F32D8.13, F55A11.6, T24D8.6, egl-17, rps-23, gbh-2, dpm-3, hrg-2, spcs-3, K12H4.5, K12H4.3, tasp-1, rnf-113, K01G5.10, tomm-20, K08F11.1, srd-35, mpst-7, hrg-9, pqn-51, K11D12.14, C36E6.2, gsto-1,
mog-4, wip-1, larp-1, fbxc-19, fbxa-3, rbd-1, T23F6.3, rpl-11.2, fbxa-37, sre-23, col-85, F08G2.5, hex-3, fbxb-85, tmie-1, T02E1.2, sco-1, C01F1.6, rml-4, nra-2, lin-53, bag-1, nlp-4, F59C6.18, F35A5.8,
trf-2, cye-1, rps-28, ntl-11, Y41D4B.4, ints-8, hrpu-1, rocf-1, pqn-71, pdl-1, wdr-46, cdc-6, acin-1, gpap-1, scpr-1, hrg-6, hrg-4, hst-2, slrp-1, B0284.3, cox-6B, nduc-2, Y71H2AM.20, hat-1, Y25C1A.8,
M03C11.3, C04A11.5, ubxn-2, gmps-1, cap-2, pde-12, sqd-1, nas-10, cbp-1, rpb-11, W01G7.4, rps-19, hsr-9, set-21, rpl-7A, F32H5.1, gst-27, gst-26, tba-2, F48A11.4, C47B2.2, haf-9, wrt-5, pcn-1, malt-1,
ceh-38, haf-3, bet-2, F57A10.2, fbxl-2, wrt-3, fust-1, nhr-58, sec-3, tag-340, pcrg-1, nhl-2, E04F6.6, thoc-7, rpl-29, mrps-28, F14E5.8, B0513.4, F26F2.7, wve-1, R06C1.4, fbxl-4, eef-1G, ctf-4, natc-1,
dnj-22, mgrn-1, eef-1B.1, aco-2, ZK1321.4, dnsn-1, agt-2, F09E5.3, C24H12.4, eel-1, rsl-24D1, C01C4.3, oac-54, E03H4.8, mpc-1, mig-5, cct-1, sri-5, rsr-1, rpl-18, F36A2.7, mcrs-1, atp-1, F56C3.9, cnk-1,
vig-1, ppat-1, klp-6, gcy-33, cpr-9, cox-6A, zip-9, uggt-1, F17C11.26, ubq-2, frg-1, ZK1010.2, W05H12.4, C01A2.1, ugt-17, plrg-1, mif-4, ipla-6, sor-3, F59A6.11, rps-20, ekl-4, rpl-14, ppm-1.A, eif-3.B,
fbxa-83, C53B7.6, C37H5.13, Y39B6A.43, F17C11.12, F17C11.11, xdh-1, epg-9, dnj-9, ccar-1, F53B2.8, cdk-11.2, aat-3, cebp-1, Y57G11C.8, oga-1, eor-2, Y54G11A.7, nrde-2, atad-3, rpl-37A, bop-1, ucr-2.2, asb-2, mans-3,
lgg-2, epg-7, col-181, C27C12.4, C27C12.1, rme-4, rbm-25, W04D2.4, T28H10.1, F28H6.7, simr-1, C06A5.3, nhr-142, F44E7.9, clec-126, cct-6, alh-9, C14B9.3, nhr-255, mdt-19, apb-1, rpn-3, hsp-110, mek-5, lin-66,
C37A2.8, C11E4.8, twf-2, mpk-2, ctsa-4.2, rad-50, slfl-5, T04H1.13, unc-58, lin-9, eef-2, clsp-1, rps-15, pdhk-2, ZC506.1, F36A2.9, ttr-23, kgb-1, cgp-1, cdk-5, W03F9.1, T07A9.12, memb-1, pfd-1, F01G4.6,
rpl-22, ify-1, clu-1, prp-40, sti-1, nhr-47, dnj-19, ced-5, F01D4.5, nhr-68, H12C20.7, F55G7.1, F13H8.2, ran-5, fbxa-90, efl-1, R12C12.6, rpl-38, nucb-1, mdt-1.2, nhr-238, cpt-2, C08F8.9, top-2, npp-3,
twk-5, Y57G11C.1130, F32D8.7, F31B12.3, wapl-1, htz-1, glit-1, dnj-14, spig-12, F12D9.2, rde-2, pfd-6, mig-38, F40F11.3, hpr-17, ZK622.4, F32A11.1, tin-9.2, exos-4.1, dli-1, vps-37, sre-47, hsp-60, Y22D7AL.10, spr-2,
set-26, tsr-2, spc-1, pcyt-2.1, rfgp-1, let-70, klc-1, atg-7, Y4C6B.3, F42F12.14, vps-22, ruvb-2, pinn-1, kvs-3, T22D1.18, C27F2.9, trr-1, mtm-3, cpf-2, C47D12.2, wdr-23, mdt-6, aqp-9, Y57E12AL.6, Y57E12AL.1,
rab-19, nhr-57, mrps-7, dpy-23, cfim-2, Y62E10A.23, Y62E10A.20, Y57G11C.3, F07H5.13, B0303.4, vps-39, cup-14, col-185, cept-2, math-33, erfa-3, smr-1, chst-1, C41C4.9, rsp-4, rpl-23A.2, rab-18, par-2, pafo-1, ndx-6,
kbp-4, grl-26, fbxa-75, C34B7.1, hsp-12.3, F38E11.9, haps-1, C48B6.2, ubc-6, aka-1, ZC412.5, ZC412.10, W01D2.3, rps-13, nfx-1, smu-1, F02E9.5, sfxn-1.5, rfc-4, npp-18, eef-1A.1, F08G5.3, Y51H7BR.8, Y105C5A.1, K09D9.1,
npp-8, msp-65, egas-1, spig-18, spe-15, icd-2, ztf-7, trpp-9, nog-1, eef-1B.2, T07A9.15, C14A11.9, sdc-2, hrg-1, Y9C9A.8, Y43D4A.5, T27A3.8, C04A2.15, rps-10, mtm-5, atp-3, Y34B4A.7, F27C1.2, tmem-39, sms-2,
fkb-6, F31D4.2, unc-16, snr-4, nfm-1, gex-3, anmt-2, ZK1098.12, K02C4.2, F39E9.14, rpa-2, hmgs-1, F25B4.4, ugt-12, eif-3.I, abtm-1, T19H12.2, zfp-3, ajm-1, Y75B12B.11, vps-32.1, icd-1, C56C10.7, tag-65, ccz-1,
wwp-1, ima-2, samt-1, mask-1, manf-1, exc-15, C35E7.9, nol-10, cec-5, Y18D10A.4, F02C12.3, nasp-2, glrx-10, C50B6.3, unc-108, tyr-6, hrpu-2, Y58A7A.5, sas-4, F10E9.11, F10E9.10, rpl-34, ppm-1.H, B0361.11, pus-1,
ctps-1, vps-4, lin-59, swp-1, rpl-23, Y38E10A.24, Y38E10A.22, F21C10.10, E01G4.3, prx-1, hda-6, F41H10.4, twk-48, ife-2, D2096.7, ucr-2.1, npp-20, nmat-1, hxk-3, C52G5.2, enee-1, ska-1, Y106G6H.16, T04F8.2, vha-12,
rsp-2, rsp-1, lnkn-1, famh-136, ugt-21, nhx-5, Y53G8AM.8, gcy-35, attf-2, T04D3.5, F09G2.2, nhr-49, immt-1, F13A7.14, C29F3.7, ugt-2, mrps-10, let-630, hcp-6, crh-1, mdt-27, let-99, hsb-1, C02B8.6, twk-21,
cest-9.2, cest-8, Y48C3A.20, T23G11.11, T23G11.1, xbx-9, ser-2, hlh-11, dhs-21, tmem-107, sym-4, rps-26, C09B7.2, nxf-1, C15H11.11, gmeb-1, swsn-6, perm-3, chd-7, Y73B6BL.29, W09G10.9, C18B2.4, rps-24, wts-1, imb-3,
dhhc-9, T20F10.2, epn-1, sax-1, miz-1, mafr-1, grl-3, tmem-24, R11G1.2, snpc-4, seip-1, F13C5.2, nos-3, mekk-3, let-526, Y53C12B.1, mom-1, lev-9, dbt-1, K04F10.1, C07H6.9, B0511.11, vha-8, akt-2, tif-1A,
C17H12.2, scpl-3, atx-2, T25E4.1, F46H5.2, ecps-1, cnb-1, Y59A8B.24, Y41E3.1, F55C10.5, zyg-11, Y57G11C.33, H35N09.2, H35N09.1, latd-1, trap-2, ile-2, hmg-1.2, F59B1.6, F59B1.2, F19B2.5, nduf-9, dhs-8, Y53G8AL.4, phm-2,
K08B5.1, pqn-39, czw-1, F20D12.12, lin-36, cyn-10, Y94H6A.3, Y26D4A.21, F10D7.5, C17H1.2, eif-3.E, B0511.17, mpz-3, lgc-25, cav-2, micu-3, nfki-1, gpb-1, F44E5.17, sup-35, rps-16, rga-2, mut-15, fib-1, Y48A6C.4,
R13A5.7, rbc-2, ndua-8, Y54F10AM.15, T28B8.1, ugtp-1, snrp-40.1, sma-2, hrpr-1, cyn-7, bath-36, T25E12.14, F08G12.3, srz-97, ncx-6, clec-57, unc-85, tba-1, micu-1, cox-5B, Y67H2A.2, Y40C7B.4, W02H5.2, W02H5.19, W02H5.11,
rpl-31, rbg-1, plp-2, sac-2, F42F12.11, nipi-3, lsm-6, W07E11.1, sid-5, set-4, cdk-7, K08D8.6, K08D8.1, K02F3.2, nhr-132, lin-49, C14C6.5, wdr-83, ZK1290.5, C03F11.4, psmd-9, klp-18, hrpl-1, cogc-2, C44B7.11,
nxt-1, daf-14, DC2.5, mdf-2, gut-2, eea-1, nhr-3, ndub-8, mrck-1, arr-1, tre-1, srz-32, dad-1, cnnm-2, R04E5.9, nep-22, C06B3.7, C06B3.6, mes-2, cul-4, wht-3, taf-12, har-1, snb-1, sdha-1,
rme-1, prp-19, epg-6, emb-1, K10D2.5, spk-1, rheb-1, gldi-8, B0464.9, unc-116, ubql-1, pdi-3, T26G10.1, H43E16.1, tom-1, dpy-22, W04C9.6, W04C9.2, F40F4.7, rps-4, hecw-1, ZK1053.2, Y43B11AR.3, elmd-1, zip-4,
nol-58, lact-9, iscu-1, dnj-13, col-54, F54D5.9, gob-1, upp-1, K10B2.4, ntl-2.1, Y8A9A.2, F10E9.7, F10E9.5, F10E9.4, rbr-2, nurf-1, lin-40, dhs-25, cpn-3, F28C10.3, D1005.4, D1005.10, Y97E10AR.1, syx-5, Y57G11C.5,
F55A11.1, gpa-1, ech-5, aakg-5, Y71H2AM.3, Y54G2A.52, W02D3.4, W02D3.13, F56B3.11, kin-14, hsp-16.49, hsp-16.11, set-20, nfya-1, lsd-1, T28C12.6, unc-119, R07E3.1, F55C5.17, wee-1.3, his-24, Y53C12A.6, Y53C12A.11, ubc-25, npax-1,
metl-1, ngat-1, syd-2, lin-13, hsp-3, Y43F8B.2, C15H9.5, swsn-3, arrd-19, K04C1.2, F35F10.1, C39D10.1, rnh-2, rec-8, mex-5, hsp-16.1, vps-2, tiar-2, ndus-8, nra-3, clc-23, unc-14, rpsa-1, rbg-3, B0393.8,
his-68, his-67, alg-5, K02A6.3, xbp-1, mdt-26, ift-43, fut-3, rpl-19, pcaf-1, K01A12.3, pph-4.1, hmg-6, Y75B8A.31, T04D3.8, R04F11.5, R04F11.2, C25F6.6, snx-17, sftb-1, mev-1, ced-9, T07C4.12, R10E4.1, Y19D10A.8,
F56A4.10, rpl-41.2, rpl-41.1, gnrr-1, F54H12.10, B0205.9, tbc-20, ogt-1, nhr-104, hsp-25, R11E3.1, npp-14, cyc-1, cel-1, brd-1, srpa-68, srh-16, unc-112, usp-39, nep-18, gasr-8, din-1, allo-1, mrpl-28, lis-1,
csb-1, cpi-2, cnt-1, T03F6.10, F53H4.4, F02E11.7, tub-2, sys-1, Y71G12A.5, smg-8, pab-2, eif-2Bgamma, drap-1, T26A8.4, pdtf-1, K11D2.4, K04B12.2, rpl-7, rab-11.1, ZC13.1, F53A2.9, vbh-1, rbm-39, mrpl-17, hsp-16.41,
hsp-16.2, atg-3, Y54G11A.2, Y54E10A.6, gei-4, T26E3.4, EGAP1.1, unc-84, nhr-1, pmp-4, nhr-291, lin-23, cpr-8, cpr-5, T07F10.3, T02D1.7, rga-8, pabp-2, marc-3, hst-6, vps-72, C17E4.11, C16B8.3, spe-48, phf-34,
nhr-41, fubl-3, bed-1, Y73F8A.14, spgt-1, rde-8, ZC477.3, selt-1.1, rga-1, rde-4, cox-14, aars-1, Y70G10A.4, ttr-45, scd-1, nhr-202, nhr-201, mrps-21, jmjd-1.2, T28F2.1, shc-3, F29B9.11, F21D5.7, F21D5.6, ZK622.1
